# 1,1'-Azobis(N,N-dimethylformamide

Organism: Homo sapiens
Source: DSigDB
Evidence: PubChem bioassay activity

Targets (5):
- PRMT1 (protein arginine methyltransferase 1)
- VDR (vitamin D receptor): Potency 19.9526 uM
- PLK1 (polo like kinase 1): Potency 1.8888 uM
- TDP1 (tyrosyl-DNA phosphodiesterase 1): Potency 9.2 uM
- EHMT2 (euchromatic histone lysine methyltransferase 2): Potency 2.2387 uM
